BAIAP3
Homo sapiens, Harmonizome dataset Pathway Commons Protein-Protein Interactions

BAI1-associated protein 3. This p53-target gene encodes a brain-specific angiogenesis inhibitor. The protein is a seven-span transmembrane protein and a member of the secretin receptor family. It interacts with the cytoplasmic region of brain-specific angiogenesis inhibitor 1. This protein also contains two C2 domains, which are often found in proteins involved in signal transduction or membrane trafficking. Its expression pattern and similarity to other proteins suggest that it may be involved in synaptic functions. Several transcript variants encoding different isoforms have been found for this gene. [provided by RefSeq, Nov 2010] (NCBI Entrez Gene Database, 8938)

Link: http://www.ncbi.nlm.nih.gov/gene/8938
Set type: interacting protein
Association: protein-protein associations from low-throughput or high-throughput protein-protein interaction data
Measurement: association by data aggregation

Genes (1):
- ADGRB1 (adhesion G protein-coupled receptor B1)
